lymphoblastic leukemia cell
Homo sapiens, Harmonizome dataset TISSUES Experimental Tissue Protein Expression Evidence Scores

Lymphocytic leukemia characterized by an abnormal increase in the number of lymphoblasts. (BRENDA Tissue and Enzyme Source Ontology, BTO_0003676)

Set type: tissue
Association: protein-tissue associations by integrating evidence from experimental studies
Measurement: association by data aggregation

Genes (85):
RPL30, ARHGDIB, RPL36A, EEF2, RPS13, RPS11, RPS16, RPS15, RPS19, TMA7, LDHA, RPL41, RPL27A, RPLP2, RPLP1, RPLP0, NUP210L, PCLAF, RPS15A, NPM1, RPS18, TMSB4XP8, RPS5, RPS9, RPS8,
RPL28, RPL24, RPL27, RPL23, TPT1, RPS6, RPS7, SLC25A5, RPL14, RPL11, RPL19, PLEKHA7, FAU, HNRNPA2B1, CCND3, RPS27A, RPL10A, RPL32, CALM2, RPS23, RPS21, RPS28, RPS29, TMSB4X, RPL8,
RPL9, RPL6, RPS25, RPS24, ANP32B, RPL17P9, RPL18A, SNRPD2, TRBC1, TRBC2, YBX1, UBA52, RPL37A, RPL4, RPL5, CHCHD2P9, EEF1B2, RBFOX2, RPL37, EIF1, RPS3A, KIF23, RPL39, EIF3L, LONP1,
NONO, NOP53, RACK1, B2M, H3-5, H2AZ1, TMSB10, UBB, UBC, RPL34
